GO term: rRNA primary transcript binding
Species: Aspergillus nidulans FGSC A4
Database: Gene Ontology annotations
Description: Binding to an unprocessed ribosomal RNA transcript.
Identifier: GO:0042134
Synonyms: pre-rRNA binding
Parent terms: is a rRNA binding
Aspect: molecular function
Evidence codes: IBA biological aspect of ancestor; IEA electronic annotation

Genes annotated directly (2):
- ANIA_08834 (rRNA-binding ribosome biosynthesis protein RPF1): enables, IBA; IEA
- ANIA_06495 (uncharacterized protein): enables, IBA; IEA

Genes annotated directly: enables, IEA (6):
ANIA_00647 ANIA_02147 ANIA_05443 ANIA_10055 mrd1 pno1
